Organism: Homo sapiens
Source: Enrichr library PFOCR Pathways 2023
Set type: genes read from a pathway figure of a published paper
Resource: https://pfocr.wikipathways.org/

Genes (12):
TRIM67, TRIM23, CD44, TRIM24, GSK3B, LRP6, MDM2, TRIM29, APC, TRIM28, TRIM25, CDH2

Gene set: PMC7590211 F2
Study: PMC7590211
